Curated Gene Ontology annotations of one organism
Evidence codes: IDA direct assay

cytoplasm (cellular component, GO:0005737)
- phy (Phloretin hydrolase): located in, IDA PMID:15466559

phloretin hydrolase activity (molecular function, GO:0050180)
- phy: enables, IDA PMID:15466559

protein homodimerization activity (molecular function, GO:0042803)
- phy: enables, IDA PMID:15466559

flavonoid catabolic process (biological process, GO:0046275)
- phy: involved in, IDA PMID:15466559

Organism: Eubacterium ramulus
